# retrograde axonal transport (GO:0008090)

Organism: Rattus norvegicus
Source: miEAA, GO Annotations indirect mature

microRNAs (2):
- rno-miR-1-3p
- rno-miR-139-5p
